Organism: Mus musculus
Source: Gene Ontology annotations
Aspect: molecular function
Evidence codes: EXP inferred from experiment; IBA biological aspect of ancestor; IDA direct assay; IEA electronic annotation; IMP mutant phenotype; ISO sequence orthology; ISS sequence or structural similarity

Genes annotated directly (18):
- Aldh2 (aldehyde dehydrogenase 2, mitochondrial): enables, ISS; IEA; ISO
- Abhd2 (abhydrolase domain containing 2): enables, IEA
- Ovca2 (candidate tumor suppressor in ovarian cancer 2): enables, IEA; ISS; ISO
- Ces1e: enables, IDA (occurs in lung) PMID:4084216; IDA (occurs in liver) PMID:4084216; IEA; IBA; 1 more
- Cel (carboxyl ester lipase): enables, IEA
- Ces2c: enables, IBA; ISO
- Faah (fatty acid amide hydrolase): enables, IEA
- Ces1c: enables, IDA (occurs in lung) PMID:4084216; IDA (occurs in serum) PMID:4084216; IEA; IBA; 1 more
- Ces2f: enables, IEA; ISO
- Ces2a: enables, IDA PMID:15123619; IBA; ISO
- Ces5a: enables, IEA; IBA
- Ces3b: enables, IEA; IBA
- Ces2b (carboxyesterase 2B): enables, IEA; ISO
- Tnfaip6 (tumor necrosis factor alpha induced protein 6): enables, IEA; ISO
- Ces4a: enables, IBA
- Ces2e: enables, IDA PMID:15123619; IBA; ISO
- Ces3a: enables, IEA; IBA
- Ces1d: enables, EXP PMID:15269189; IMP (occurs in liver) PMID:20197051; IMP (occurs in white fat) PMID:20197051; IEA; 2 more

Genes annotated directly: enables, IEA; IBA; ISO (7):
Ces1a Ces1b Ces1f Ces1g Ces1h Ces2g Ces2h

GO term: carboxylesterase activity
Catalysis of the reaction: a carboxylic ester + H2O = a carboxylate + an alcohol + H+.
Identifier: GO:0106435
Parent terms: is a carboxylic ester hydrolase activity
